# infantile parkinsonism-dystonia 2

Organism: Danio rerio
Source: Alliance of Genome Resources disease annotations
Evidence codes: IEA electronic annotation

A movement disease characterized by parkinsonism, dystonia, poor fine motor skills, and autonomic dysfunction including abnormal sweating, cold extremities, and poor sleep that has material basis in homozygous mutation in the SLC18A2 gene on chromosome 10q25.3.

Associated genes (1):
- slc18a2 (solute carrier family 18 member 2): implicated via orthology, IEA based on SLC18A2 (Hsa)

Identifier: DOID:0070490
Synonyms: brain dopamine-serotonin vesicular transport disease; brain monoamine vesicular transport disease; PKDYS2; SLC18A2-RELATED CONDITION
Parent terms: is a autosomal recessive disease; is a dopamine transporter deficiency syndrome
